Organism: Homo sapiens
Source: miEAA, NPInter precursor

microRNAs (4):
- hsa-mir-181d
- hsa-mir-206
- hsa-mir-24-1
- hsa-mir-6807

microRNA set: STRN4
